# MCF7

Organism: Homo sapiens
Source: Harmonizome dataset Heiser et al., PNAS, 2011 Cell Line Gene Expression Profiles
Set type: cell line
Association: gene-cell line associations by differential expression of gene across cell lines
Measurement: gene expression by microarray

A immortal human breast-derived cell line cell that has the characteristics: Human cell line derived from breast adenocarcinoma. TKG0479 (Deposited from Tohoku Univ.). (Cell Line Ontology, CLO_0050868)

High expression (1494):
GPATCH2, SGCG, DSCAM, CA4, TRIM33, ST8SIA4, OR5M9, CCDC83, AMPD1, EEIG2, ERC2, BCAS2, VANGL1, ONECUT1, PDE6B, TUBD1, STX16, PSMD6, PPM1D, PMCH, RAB3A, MED13, OR8A1, DDI1, POLR2A,
EPB41L5, NFATC2, TRIM37, RS1, GPR37L1, CYP2C8, GK2, TAAR5, CDYL, NCOA3, ATXN7, HEATR6, NRAS, THOC7, PTPN18, BCL9L, GFRA1, MAN2C1, USP32, DOCK6, CSDE1, TBC1D9, RAD51C, TMEM88, HSCB,
TCF25, IL4, PRMT6, SLC7A2, COX6C, MREG, BRIP1, RAP2C, SIPA1L1, RMND5B, IER5L, ZNF541, SYTL2, APPBP2, CAMTA2, PCSK2, DRD1, RPS6KB1, NMD3, BCAS3, OR51M1, OR51G2, OR5K2, OR1L4, ZDHHC24,
RASSF8, HIPK4, EVL, VGF, NUP210L, PLCG1, ATIC, SYT3, CHD6, ADAM2, NR4A2, PCDH8, GNB2, SYNPO2, TEX14, SLC39A6, TCEAL1, OR4C12, OR1N1, CLDN15, SEMA4C, CCDC78, TCHH, EPHA7, GPRIN3,
TBX2, PANX3, RGS22, PSMC5, MS4A10, OR8J3, SLC10A2, TARBP2, MED12L, PRPF6, HMGCLL1, ELP2, HIPK1, CXCR4, PACSIN1, PDGFRL, RPRM, LRFN5, TEKT4, WWOX, FGF18, SLC25A24, SYT10, ZFP1, ZNF512B,
INTS2, FCGR3A, DLL4, SFXN1, CACNG3, ADAMTS19, TMEM169, ADAMDEC1, TPSD1, BOLA1, EPHA3, UBE4A, ABCG2, KRTAP10-8, SLC18A2, EMCN, RAPH1, TRIM45, IKZF4, KCNK15, AP4B1, GABPAP1, PRR7, CCR1, ASB15,
GABRA1, LRRTM4, SALL4, NOX3, MAPK4, SS18L1, ATP9A, MAFA, PDE8A, HSH2D, OSBPL7, SH3BP5, NHLRC1, KCNJ3, CSK, PXT1, PPP1R7, CASKIN1, USP6, PRKAR1A, CASR, ENPEP, FUT8, STMN4, TRPM7,
ICOS, ZDHHC12, KLK15, SHBG, CLK3, AP4E1, CTNNA3, LECT2, SCN1B, STOML3, BMP15, IRS1, GALK1, VPS33B, GIMAP4, UPK2, KRTAP17-1, BICRA, LRRC10, KRTAP13-4, MCCC2, ULK3, MPND, CDX1, OR4K14,
PFDN4, ABCB4, FCHO1, CCDC63, ZSWIM5, RSBN1, SPATA2L, FAM9A, ZFPM1, SH3BGRL, CCDC89, CBFA2T3, GARIN6, LDHD, NPAS3, PPIC, FLVCR2, HBM, SLC37A4, DCLK1, SAMD7, VIL1, DDX43, ENTPD1, NELL2,
SLC12A5, BAGE2, LDOC1, CHD5, HLA-DRB5, AP1S1, DCLRE1B, KIF2B, R3HDML, ZBTB37, SLITRK1, COPS9, SUPT4H1, BAIAP3, PISD, PRM3, OR52N4, OR6Y1, RAI1, UCP1, P2RX2, FGF6, IGLV6-57, PFKL, LIN7A,
OR1D4, OR6S1, FBXO31, HLA-DRB1, PYY2, SPAG4, LRCH4, CRLF1, CLTC, ODF1, KBTBD4, MEP1A, DOK2, PHF23, PDE6H, KCNE4, MARCHF10, MTMR4, ARHGEF15, GGN, ZBTB1, FOXR1, RNF43, RASD1, DDX4,
TCEAL2, MYOZ2, RHOU, SHH, IGFBP1, MKS1, FGF10, LY6G5C, PIP4K2A, IDH3G, ZNF217, TMT1B, GABRB1, PRELID3B, CCS, COQ6, PTPRCAP, ATP2A3, ZBTB7A, FGF23, OR5K1, OR7A10, MTTP, GET1, TMPRSS11B,
GALC, TMEM18, HDDC3, OPN1SW, HSDL1, PARD6B, FBXO40, PSD, ZHX3, ALOX15, GUCY1B2, GDAP1, TAF4, TSPYL6, GRK7, KCNE5, DNAI2, ZZEF1, PPP1R3C, GABRD, MTMR14, RAE1, SDK1, AK7, DDX5,
GZF1, ANKRD39, SMCP, WIPF1, AEBP1, ACACB, MED13L, IGSF6, CELSR2, FASLG, GARIN4, GALNS, SLC6A14, CAPN11, DGKB, GC, GSC, OR2M4, GPR4, DMRTA1, NPY, GCK, APOBEC1, PAX5, HBZ,
GNRHR, HAGHL, CDH15, H2AX, EPHA6, STAC3, MAN1A2, CYP26C1, TBKBP1, VAPB, PLK2, GRB2, BCAR1, ADIPOR2, SPINT3, GNA14, ANXA9, SOX3, CHRNA3, CDH9, APOL4, GABRA4, RTN4RL1, RTP3, PTPN7,
CBX8, TNFSF11, TLK2, DOC2A, LYZL6, FAM234B, LAT, UNC93A, PCK2, ZFHX3, BAG1, TYR, MCRS1, OR2C1, ASCL1, CFAP100, XIRP1, ABR, ZNF485, SDS, METRNL, USH1G, ARG1, HTR1E, OTOP3,
SEPHS2, HCN2, SLAMF8, ANGEL1, CACNB2, FTSJ3, PAX4, KLHL6, DDX6, UBE2V1, SPATA3, PIK3R2, PEX16, SENP8, PDCL2, GDF11, SLC30A3, EML3, KSR2, DRC4, P2RX4, AQP11, RAB30, RAB22A, KCNAB3,
OR13F1, FCRL5, COMP, RAB3D, MRFAP1L1, UGT2B17, RNF113B, OR2A1, OR1J4, STAB2, AVP, OR9A4, DNPEP, ISOC1, MYLK, SLC12A9, TFPI, RAB26, TLNRD1, SIGLEC12, DHX40, VSX1, TRUB2, PHLDB3, WNT8A,
ZNF366, OR6N1, DUSP13B, IGHM, FBP1, RASGEF1C, RECQL5, MBTPS1, USP8, MAMDC4, ZGPAT, CSTA, TOP1, SULT2B1, GPR18, DSCR8, MADD, GZMA, MAST1, GPR173, CCN5, VN1R5, SEZ6L, LPIN3, EPHA10,
ZNF433, DNM1, LGI4, ZNF428, SH2B2, CASKIN2, AKAP5, RFX4, ENO3, AICDA, OR1G1, IRX3, COX6A2, TNFRSF4, WFIKKN2, BLK, FCER2, SPAM1, TMOD4, TOR2A, PDYN, TRPC7, NEUROD2, ADARB1, TENT5A,
RUNDC3B, GPR65, ITGA7, GALP, NEU1, VPS11, ARCN1, SPATA20, MUCL3, ZNF114, GAA, NOL3, GZMK, NECTIN2, BAMBI, OR51I2, OSR2, EIF2B2, ZNF785, SLC25A11, PIAS3, KRT12, FKBP8, CNMD, ATF5,
ITGAE, ABCC8, ZBTB32, KRT31, CD96, IQCN, BAG3, TTF2, RFTN1, AACS, RGS16, LHX1, ECHS1, HOOK2, RABIF, EP400P1, LSS, TMUB1, MAPK3, WAS, OR4C16, SULF2, PCDH10, MYOD1, TFF1,
HIGD1B, KYNU, SLC4A10, MRPL10, LYPD3, PODNL1, LDHAL6B, SERPINA5, OR4C15, RIMS4, NAGLU, RBPJL, TMEM94, PLCB1, SLC1A7, TMEM132D, SLC39A12, LOXHD1, DBNDD1, TDRKH, OR52L1, LILRA5, UBASH3A, COX7A1, ITGA2B,
HSD17B14, OR1A2, ATPAF2, NAB2, CCDC47, CABP7, NOS1AP, MMP19, ARFGAP1, MYL7, LLGL2, HACL2, PNPO, TSEN54, MMP16, RMND1, MOCS2, GNAT1, ABCA5, DYDC2, NDST4, NPBWR2, STON2, SLC27A3, GP2,
PGPEP1, RHOF, RGS19, BRI3BP, MAML1, SIGLEC8, HOXB8, SPTBN5, CIB3, EPS8L3, GPR152, LCP2, BCL2, NEUROG3, DRD3, BMP7, MVD, GRIA2, SLCO6A1, LXN, GPR35, DPEP2, SMARCD2, PSMA7, CSRP3,
CSTF1, TRIM54, NBPF4, VPS53, TXNDC8, HHEX, TAF1C, NKD2, FUT9, EAF1, ZNF624, PCDH19, SETDB1, PCDHB1, MSI2, ARID3A, GDPD3, SPAG7, SCRN2, TKFC, CCDC81, SLC46A2, GPR55, GRIN2C, ARMCX1,
AP1M2, CCL23, ADCY5, F11, GMIP, CYB5D2, FCHSD1, NUDT14, ZNF99, RAB39B, UNG, DICER1, VIPR2, LY6H, UBE2U, H1-8, TIMP3, DMXL2, WWP1, RNASE3, COQ4, LRRN3, ZNF687, PABIR2, KCNIP2,
ESR1, MAP3K11, SOX2, FAM9B, RUNDC3A, GPR146, MAP3K3, FCRL4, PDIA2, RGS6, SERTAD3, MASP1, DAOA, GRM7, FBXL17, CECR2, ARRB2, NRBP1, KRTAP10-7, FCRL3, STRA8, NRCAM, DYNLL2, BCL6B, CFHR5,
TCEA2, HRC, ZNF764, ALDH5A1, TMEM163, WNT9B, GBX2, PSMA4, DDB2, STXBP3, TAF7, GRM1, SCARF1, POLR2I, LRRC25, MRPS11, C1QTNF8, ATXN7L2, OR5T2, SH3GLB2, IL10RA, GP1BA, ERF, KCNIP1, OR10J5,
COIL, OSCAR, THNSL1, HEXIM2, CYB561D1, KIF25, GATA3, TPTE, AKAP1, SP5, LEO1, TMEM105, SCAMP5, CKM, MID2, ENPP7, ALDOC, NOX5, OR5T3, ELF1, ADAM11, ITIH1, SMARCA4, ZNF467, ATP6V0E1,
SYTL1, ALKBH1, MARCHF9, MLXIPL, OR6C2, CTSK, BIRC8, TBL1X, ABCA12, ARX, STK11IP, ZNF233, PPM1E, MMRN1, CD5, SLC25A34, MRPL41, NLGN2, RGS17, FRAT1, PCDHB16, ALKBH4, DCDC2, MSRB2, TRPT1,
SLC5A8, CHD3, GPR82, MPZL3, DCTN5, NEUROG2, CYP7A1, IGSF1, ZNF526, PMP22, GLDN, KRTAP3-2, SLC22A16, NBPF6, PCDH7, SLC41A1, AMDHD2, IL5, MEPCE, EN2, HPDL, CNNM3, MAS1, LCE1B, PROK2,
GNG8, FAM53B, KCND3, ITLN1, CALML3, ZBTB46, EGR3, MTMR7, MASP2, CYP21A2, BCL2L10, SPATC1, CFTR, CHRNE, PRKCSH, SLC22A6, SPATA2, CUL7, KRTAP8-1, MOSPD3, RHPN1, GPR15, MAOB, DAZAP2, PLEKHB1,
KIF5C, SLC19A2, SLC25A39, GLRA1, ANGPT4, MATN1, MYO15A, COXFA4L2, PIPOX, CYP46A1, ZFYVE28, MLANA, MAGEB1, BPTF, ZNF287, LRRC18, ACTRT1, POLR3GL, SLC36A2, CLPS, TKTL2, OR7G2, SORCS1, GFRA4, MIXL1,
DOCK8, MDM4, POLG2, FGF17, GCG, WDR73, KCNK6, TBCC, RXFP2, PLN, ACMSD, BCL2A1, GUCA2B, PTPN6, KRTAP11-1, TBX4, NES, CDT1, NAT8, ATP5F1D, KLHDC4, SCD, GSTZ1, ZNF786, INHA,
GNA13, TNFRSF11B, TIMM8A, SHMT1, AGMAT, LILRA4, DMRT1, SNX11, BRF1, CD3D, CCDC116, MRFAP1, CHRNB4, DNASE2, DNMT3A, CSF2, LONRF2, MAP4K1, SIGLEC15, PYGM, TERF2IP, ZNF709, ZNF276, OR52B4, TM7SF2,
DNAJC12, SSTR4, IPO4, ZNF25, ACHE, TULP2, H2BW1, SERPINB9, HCN4, NOXA1, PLXNA3, PRDM14, TLX2, ADGRG4, ADAM32, CLEC6A, RBMXL2, CHRNG, PRSS33, PRNT, FOS, SNIP1, ZC3H10, TAC1, TMEM102,
SOX8, ELOF1, TBX6, CLDN14, JAML, GSTM3, TMPRSS11D, WDR59, TGM7, EMD, ADCY9, SLC14A2, CD28, INPPL1, RHBG, AQP8, ZNF792, BRDT, WDR47, KLF1, CERKL, SFXN5, XRCC1, SCAMP2, PYM1,
IRGC, CALCR, LMX1B, TTR, ADGRB1, ADAM8, HSPB6, MAG, MYOG, INGX, TAS2R16, TMEM64, GFRAL, FIZ1, COLEC11, PNLIP, CEMP1, GDAP1L1, DAO, CDK5RAP3, EME2, SLC27A4, AGXT2, ZHX2, PPP1R3D,
SPRYD3, CYP2C9, CPNE9, ANKRD53, GRM2, SAP30BP, PCBP2, ABCA2, ATP4B, NR2F2, EEF1A2, FCN3, LYPD6, VGLL2, ERCC3, CYB5D1, DMRTB1, SCGB3A2, OR9Q1, DKKL1, ARNT2, SLC30A10, PI4KB, GPR68, BARHL2,
SLC24A4, TAS1R1, LRRC46, MPG, FBXL16, EPS15L1, AGTR2, SPO11, GABRR1, EGFL7, ZNF653, G6PC2, MAP3K8, CLDN2, ADGRA1, CD2, CRABP1, KCNE3, KRT18, FGF20, SRR, HMBS, NEK8, LTK, KRTAP20-2,
UNC13B, KHDRBS2, CLRN1, TMPRSS9, TRIM67, KNDC1, PSMD7, RNF17, FOXRED2, PRR13, LY6G6E, CD300LG, HK3, EDN1, DHPS, RCVRN, HCRTR1, ATOH1, PLA2G12B, DNAJB8, SLC43A2, PPP1R16B, ALDOA, TMSB4Y, GLT6D1,
DHRS2, TMIE, ZBTB10, HNF1A, PSMC4, ATP4A, ANGPTL1, EPO, ABCD1, WDR54, CLEC4F, SLAMF1, GRM8, ADCY4, C1QB, MADCAM1, FZD5, MMP12, KCNJ16, CEBPE, SF3B3, TINF2, PPFIA2, ITGB5, ESPNL,
DNAJC5, FAM3D, SPATA17, TM4SF5, SLC22A9, SELP, MLYCD, DHRS4L2, MRPL9, FABP2, PDE6A, SLC25A10, TMEM121, TAGLN3, TPTE2, ALB, SNCB, H2BC5, ALAS2, IL5RA, THEM5, FAM120B, ZP4, YJU2, RPL18,
DMBX1, SARS1, APBB2, NACA2, SCCPDH, CCL11, ZNF174, TACR3, FAM234A, ALKBH5, SYNJ2BP, IGSF11, HSF4, GLA, OR5A1, RGS18, CHAT, GDF10, SACK1C, KCNH6, TSFM, ZNF490, CD244, TMEM175, IRF5,
CEACAM21, FGF12, PRLHR, NXPH3, MYO5C, CRYBB1, DIP2A, POGZ, LY9, C1QL2, ALDH1A2, SLC24A1, PRDM15, PIP4P1, MYOM3, OTP, PCDHB3, SCNM1, TSGA10IP, LHX6, ADRA1A, SLC2A7, BAZ2B, IFNG, HAPLN2,
NDUFV3, MPI, ODF4, BIRC7, UNC45B, DHRS4, WFDC11, GPD1L, IGSF3, BASP1, CCDC22, AKT2, TMEM95, CLDN3, LRRC4, INSRR, EVX1, TM9SF1, TMEM141, TLCD3B, MCHR1, DNMT3B, PNMA5, YPEL3, ERG,
ISLR2, SYNGR3, PACS1, PTPRT, A4GNT, RAB8A, GADL1, FEZ1, SERPINA3, C1QTNF6, CDO1, ERN1, BAAT, POU3F4, SHKBP1, CHIT1, TXNDC2, TECTB, RPS25, ZNF200, ATP6AP1, CYP17A1, DTNA, GCH1, CYBA,
IREB2, DNASE1L2, PRPF8, MYH11, KCNA2, RSAD1, MS4A6A, DLGAP2, ZNF212, SLC34A1, MRPS23, GDI1, IL2, SEPTIN4, HHATL, PHKG1, IGFALS, NLRP12, AKR1D1, ZIC3, TMTC2, BTRC, SPIB, TLE3, OTOS,
CDH12, SAP130, ABCA10, SACK1B, TCEAL3, CD8A, STAB1, IL21, RD3, CYP2E1, KCNH2, UTS2R, OR3A2, TFAP2E, MYB, GKN2, ZNF425, TSPAN31, NUMA1, IFNA6, H1-7, EOMES, OXA1L, RAB37, TMC4,
PCSK6, MUC4, POMC, RHO, ZNF443, HS3ST5, METRN, HNF1B, SLC6A5, KRT8, TBL1Y, DHODH, AARS1, GPR150, ZCCHC12, RBM4, MRPS21, PKLR, ZNF362, AP3B2, DYRK1B, TRAF7, CGA, ADRM1, PRUNE1,
ZAP70, ZBTB2, PLOD3, ZNF646, LAG3, ARSG, NAPSA, SEZ6L2, HEPACAM, PHKG2, AP1G2, MUC17, CRYGD, ZFP3, TBC1D21, OR5B12, TIE1, BACE1, DDX54, CARTPT, CD72, SPI1, PATZ1, HRH3, QPCTL,
DPH1, EXOSC6, ZDHHC4, RPL30, SP2, KRTAP10-12, CCL1, FLOT1, SLC29A2, PRAF2, PRDM6, SSTR1, BMP10, ZNF572, PCDHGA1, F12, ESRRB, ELAPOR1, ZNF219, ANAPC5, SYT1, RHOBTB3, CTCF, SHMT2, CRYGA,
CHRND, UNC45A, AKAP10, GNG13, JAKMIP2, GIPR, TESC, SLC25A43, AAAS, NYX, TSPYL1, ARF3, SMTNL2, ZNF337, DYNLT5, POU4F2, CD40LG, TRIM36, EXOC3L2, PRKACG, OR8S1, CLDND2, ITIH3, CDK10, DNAJC14,
LHX3, FOXD2, SLC13A4, THOC2, PAF1, CIAO1, AIPL1, TRPV3, SP1, DPP6, DHX38, NCR1, TBX21, MYLIP, ZBTB25, RYR1, NGB, TRAK2, VENTX, OPN5, MRM3, TNFRSF13B, DDX42, NKG7, PRKACA,
KRT26, RPGRIP1, OR2A12, ENO2, SLC5A10, SLC39A4, IHH, DHRS1, ZCCHC13, MOCS1, RTP2, SLC61A1, TMEM130, SLC8A3, RBM38, H3-4, PKD2L1, NADSYN1, CGREF1, PRR11, HELZ, SNX10, SKIC8, ZNF689, CIMAP1A,
TFEC, HRH2, ZDHHC16, ZNRF4, DOLK, TIMELESS, TFAP2C, ACBD4, MRPL43, ANKZF1, SERPINA12, MEN1, CSAD, EMB, SREBF1, OXT, OR8B3, ARHGEF16, SLC2A8, RCOR1, KRTAP9-3, PIP4K2C, CD247, MBD5, LRRC17,
TM2D3, ZSCAN21, TPD52L2, SOX1, MYBPH, C1QL1, KLK2, C1QC, ZNF14, ZKSCAN4, NUDT16L1, ZNF66, HSPB1, TENT5C, TREM2, FBXW4, CCDC13, DEFB117, RNF130, KRTAP6-2, LCE1F, UNC5D, CDYL2, GOLT1A, ECH1,
RNF166, FBXO27, ATP12A, HES1, TRIM41, CLEC12A, NME3, ODAD4, AHSG, ADSS1, ILDR1, LZTS2, CSRP1, DYNC2I2, CDH1, TMEM26, VPS37D, ICAM4, ABTB2, CNNM4, SERPINA7, ZNF84, BARHL1, TSSK6, PRDM7,
HSD3B1, JOSD2, TLE2, TIMD4, CD34, OR5B2, ASB2, AAMP, TFPT, PIGC, TYROBP, GSTO2, OR51T1, LTBP4, PCSK4, ZNF408, HPS6, XBP1, GNAI3

Low expression (805):
CASP3, TMBIM1, ZNF326, OR10G9, ANGEL2, ARSB, MPZL1, TIMM13, PEA15, TBL1XR1, ACSL1, DTL, SCMH1, CNN3, SMYD2, TIMM17A, ZFP37, RPAP2, KRTAP19-5, INTS7, OR1M1, NSL1, LMNA, ARHGAP5, DR1,
SEC22C, TSPO, KLF6, SEPTIN6, BTN3A1, RALA, GTPBP1, CDKN2AIP, CRLS1, SBF2, SEC14L2, TOMM22, FNTA, SLMAP, CENPF, FPGT, NENF, ASPH, VCL, LZTFL1, CD82, SLC9D1, SNRK, LBR, CTDSPL,
BBS7, TK2, SFT2D2, IPO9, ARL2BP, GCLM, IQCF2, TWSG1, COPA, CXADR, PLS3, MED1, IL26, TNFSF4, CEP57, ZNF264, ZDHHC5, HIGD1A, DDX52, FASTKD5, ADAM9, CARS2, ARID1B, MRGPRX1, TRIM21,
AGPS, LAMB1, WEE1, NUDCD3, ODF2L, PKN2, RASAL2, MTBP, DLEU1, CYLD, YEATS2, IL6ST, EXT2, PTPN14, ZNF319, BCAR3, CDADC1, TMEM123, OR10G2, RPS6KC1, VPS35, IL17RD, ZNF644, FKBP14, ARL6,
TRIM47, OVGP1, TFCP2, DNAJA2, MED19, NEK2, ASPM, DBT, TPP2, SLC71A1, CD59, OSGEPL1, TPRX1, RSPRY1, SGCE, SACM1L, TPH1, OR12D2, ERC1, TTC33, PHKB, TMEM184B, ATXN10, KPNA4, RBM15B,
TNRC6B, SH3GLB1, ST8SIA3, NIPSNAP2, HOOK3, DNTTIP2, SLC36A4, FBXO32, POLDIP3, GLMN, ZW10, SASS6, DLEU2L, RANBP3, DIAPH3, ZNF426, MGST3, UBE2L3, NUP98, PSMA2, TAFA1, CNTNAP3B, SLC25A17, ATP13A3, HEATR3,
CPD, CDC42EP3, VPS13A, KBTBD3, ZNF543, ITGA6, ZNF71, PHC2, TMEM41B, RTTN, HGSNAT, MYO1E, QSER1, PIH1D2, ANLN, ANKRD13A, COMMD9, KRAS, TIPRL, SUZ12, CD151, ZNF175, ETV6, YAP1, BTG3,
KLF7, LY96, CKAP2L, CAPN2, RASL11A, DNAJB4, RCN1, ZNF613, UAP1, SLC37A3, ZNF577, ARHGEF2, DONSON, SEPTIN7, ZBED4, TTLL12, CNTF, NAALAD2, PELI1, ZNF470, HERPUD2, DEFT1P, RFT1, PCNA, SPRED1,
SNUPN, VPS37B, TUT4, POLD2, RANGAP1, PITX1, RHOG, ST13, TNS3, OR9I1, APP, MRE11, EVI5, ANXA2, ACADM, CDCP1, TMEM181, SRPK1, MRPL47, WTAP, REXO2, EIF1AX, NSFL1C, RBM26, ARHGAP29,
ETNK1, YKT6, SLC25A12, ATRN, SPANXN4, KHDC4, RBMS2, MALT1, TARDBP, CRYZL1, RHOA, SLC23A2, RSPO3, RYK, EIF2S3, DNM1L, CAPRIN2, UBLCP1, PLEKHJ1, KTN1, PPP4R1, TATDN3, LYST, LGR4, CUL4A,
NUDT21, CD46, DUT, ARF4, DEUP1, OAZ1, PHF5A, ZNF256, ARL9, PPP2CB, BIRC2, QKI, SGMS2, RGSL1, SOAT1, BNIP2, SLC30A7, FKBP1A, RAB11FIP5, NUF2, BRD7, SCO2, YOD1, ARHGDIB, JOSD1,
HNRNPR, TBC1D20, CCT6A, ASPN, TIGD4, GPR83, CRLF3, CWC15, LRRC37B, FKBP1C, BTN3A2, CDC42BPA, DYNC1LI2, FAM135A, GABARAPL1, RPS19BP1, B4GALT5, PLPP1, TMED5, INTU, MIER1, PLRG1, UCHL3, OSBPL3, LSM6,
ITCH, CCDC93, RPGRIP1L, UTP6, ZNF649, CDC42EP1, USO1, TMEM165, ABLIM1, CSNK2A1, OR2M1P, RAD51AP1, SLC10A7, PDGFC, FNDC3B, CNOT1, SPRR4, GOLM1, CTSZ, VPS54, OR8K3, ZBTB20, EXTL3, ANP32D, EI24,
NEK9, EIF4A2, ARIH2, RGS5, UBE2D4, STK35, HUS1, GLT8D1, PCSK7, FAM76B, CCR4, OR1L3, RBX1, RNF217, ADSL, SPAG16, RIOX2, GPR180, TPR, ZNF207, STAT6, S100A7A, CAP1, FBLN1, NOD1,
RASSF1, SLFN5, XAB2, TFB1M, OR10H4, RHOJ, STAT3, OR5B17, SMARCC1, ILK, OR5K4, ATAD5, LRRC49, ATM, MICAL3, OR10S1, RAB3GAP2, ST3GAL2, WDR82P1, IGLV5-52, CFL2, GNB4, TLCD4, SH3GL1, CHD9,
PSMB9, TMEM17, MID1, LSM8, MCM8, OR2A25, PACSIN2, ZNF343, GTF2H5, PIK3CA, H1-2, YWHAB, ANKRD17, SDHD, TAP2, NPAT, DNAJC10, RPAP1, LGALS13, PPIA, CDS2, ZNF445, EIF2AK4, CYP3A7, PANK2,
VNN1, RALY, SETD2, BAIAP2L1, ACAT1, RRM1, PARP12, BPGM, RAB12, LRRC57, ALG14, WWC2, PXK, CPNE2, GTF2A2, TUBGCP3, NCSTN, OFCC1, SNX19, CSNK1G2, RPUSD2, ELL2, SSH2, VPS36, DIS3,
RNF170, ZRANB2, PIGN, SLC39A3, ARHGEF12, LDLRAD3, MAP4, FRRS1, CEP126, IFNGR2, CUL5, PAGE4, USP24, DYNLT1, PIK3C3, MED4, ITPA, PLEKHA2, TNFAIP2, CCN1, ZNF770, NFYB, ZNF35, ZDHHC3, SNX9,
NEIL3, EXOSC7, GTF2B, PPP2R1B, CSAG4, IDH3B, FFAR3, LRRC40, SNRPB, PNPLA3, TRMT6, CKS1B, PAFAH1B2, G3BP2, OR5T1, WDR31, PEX6, ANXA1, PPID, WNK1, SMARCAD1, LRRFIP2, ANXA2P1, PCID2, RBM5,
EIF2AK2, AP3D1, SERAC1, NDRG3, FAM111A, CCDC127, ZNF548, CKLF, IMMP1L, SGTA, POFUT1, WDR48, ALDH9A1, CASP8, TOMM34, MAGEA1, HEG1, LRRC42, SPANXN3, USP25, LIMD1, LRRC8C, GABPA, SKP2, BMP2K,
IFT81, OR1B1, CNN2, OR4A15, LARS2, SRI, AKR1A1, SUB1, AK2, MRPL17, IGFL4, NUP42, FDX1, RCAN1, RFXAP, GNL3, CDC14B, ABHD6, RPLP2, SNU13, TBC1D8B, RBM7, ENAH, OGN, ACTR3,
VAPA, CAB39, DHX35, NFE2L2, CHCHD2, CDC42, ARFGAP3, IKBKB, MAP3K4, RTN4, ZNF583, MSRB3, ITSN1, MRPL44, LILRA2, EXTL2, RNASE9, TOLLIP, RCBTB2, IGLV4-3, VDAC3, THRSP, SLC2A3, S100A7, TP53RK,
CHORDC1, FHL2, CALD1, BIRC3, SIRPB1, GOLT1B, SOD2, IGLV4-69, PALLD, OR1L6, MAPK1, SNTA1, ZNF551, LDHB, TUBA4A, RCOR3, PTPRA, ITGB1, LMO7, EXT1, TBXA2R, OR2B2, NCAPD3, SOCS6, CTH,
EMP1, CSNK1E, LIX1, BIVM, NAP1L4, ME2, NAV2, IRF2, PLEKHF1, ATP10D, AARSD1, MCAT, NPPA, CSNK2A2, MTHFD2L, GOSR1, IGSF8, AASDHPPT, NMI, STK24, MRPS17, STARD3NL, LCA5, SFT2D1, CCDC18,
ZFY, CDC16, ANKRD10, COMMD6, XPNPEP3, SNRPN, MYCT1, RIN2, MUM1, UGT2B7, SLC39A10, POLR1F, ATP5PO, SSRP1, COQ9, MAB21L2, THOP1, ARHGAP21, CNGA1, KLHL7, RCBTB1, RPP14, PI3, FYRD1, MRPL45,
ZNF143, XRN1, TYRO3, LPXN, RASD2, SAV1, DYRK4, KATNB1, POLB, TXNRD1, USP16, CLN5, HYCC1, VPS4B, B2M, STK17A, SEC61G, MAST2, MRPL15, TNFSF15, POLR2F, ZMYM4, NUP93, TUT7, PHF20,
OGFOD1, ST6GAL1, UHMK1, PEPD, SLC25A27, LMO4, RDX, CCDC77, PIP4K2B, DOCK11, AP1S2, MXRA7, RAD54L2, CAST, SPC25, RAP2A, GABBR1, PPIH, SSX8P, URB1, STMN1, SP100, CHIC2, ABCD3, ARL16,
BTN3A3, CKS2, TCF7L2, CIAPIN1, SERPINB2, OR5E1P, SSX2IP, KCNJ14, HSP90AB6P, NGLY1, IFRD2, TUBGCP4, RNPC3, EVC, FRG1, APOL6, ZNF749, ASPHD2, OR2M5, TGFBR1, EIF1B, ZBTB7C, GPR63, ADH4, TSPAN9,
LYRM4, PAG1, SLC10A5, CHMP4B, RUFY3, NUP50, COL8A2, TIMM44, LRRIQ1, IL7, SVOPL, FKBP7, ATP5PF, EPSTI1, BLCAP, FNBP1L, IQGAP3, DCP1A, PLCE1, LRIG3, SYTL3, TLR6, LMAN1, ZNF529, LINGO4,
OR10A5, LRRC37A, SH3RF2, TRMU, NCOA6, DAPP1, TOM1, ZNF550, LRRK2, TM2D2, AKAP6, SLC44A3, ACSM1, MMRN2, TNFAIP3, MINDY2, SMAD4, CYB5R2, LRAT, PTAR1, PHYHIPL, LYRM7, GOLIM4, CFH, NOSTRIN,
TKT, ZSCAN23, RNASEH2B, TRDMT1, CDA, USP47, PRG2, PLEK, TNFAIP8, SP110, LAMB3, VPS13C, STIM1, CD2AP, SLBP, ETV1, SHCBP1, EXOSC9, SERPINB8, AMY2A, ARHGEF7, PDLIM3, CPA4, OAF, FOSL2,
GTPBP8, IGF2R, SMARCA1, LPP, DENND2B, RAB34, MECR, NUBPL, MPP1, ZNF502, CD1C, NEXN, TRIM22, TRIT1, GLYATL2, CA13, ZNF148, ZC3H12C, CEP295, MIPOL1, ZNF547, AKR1B10, GLIPR1, STEAP1, SLC25A37,
CDK5RAP1, PPP1R14C, POPDC3, EMG1, GABRE
